histamine catabolic process
Mus musculus, Gene Ontology annotations

The chemical reactions and pathways resulting in the breakdown of histamine, a physiologically active amine, found in plant and animal tissue and released from mast cells as part of an allergic reaction in humans.

Identifier: GO:0001695
Synonyms: histamine breakdown; histamine catabolism; histamine degradation
Parent terms: is a histamine metabolic process; is a biogenic amine catabolic process; is a imidazole-containing compound catabolic process
Aspect: biological process
Evidence codes: IEA electronic annotation; ISO sequence orthology; ISS sequence or structural similarity

Genes annotated directly (1):
- Hnmt (histamine N-methyltransferase): involved in, ISS; IEA; ISO
